Set: macrocytic anemia
Species: Mus musculus (genes given as human orthologs)
Database: Harmonizome dataset MPO Gene-Phenotype Associations
Link: http://www.informatics.jax.org/searches/Phat.cgi?id=MP:0002811
Set type: phenotype
Association: gene-phenotype associations from phenotyping studies of knockout mice
Measurement: association by various assays depending on phenotype

Genes (12):
- SMAP1 (small ArfGAP 1)
- SLC4A1 (solute carrier family 4 member 1 (Diego blood group))
- KITLG (KIT ligand)
- POLG (DNA polymerase gamma, catalytic subunit)
- CDK5RAP2 (CDK5 regulatory subunit associated protein 2)
- KIT (KIT proto-oncogene, receptor tyrosine kinase)
- TNFSF11 (TNF superfamily member 11)
- EIF2AK1 (eukaryotic translation initiation factor 2 alpha kinase 1)
- TFR2 (transferrin receptor 2)
- FLVCR1 (FLVCR choline and heme transporter 1)
- SNAI2 (snail family transcriptional repressor 2)
- PDGFB (platelet derived growth factor subunit B)
